mitochondrial DNA depletion syndrome 12a
Drosophila melanogaster, Alliance of Genome Resources disease annotations

A mitochondrial DNA depletion syndrome that is characterized by severe hypotonia due to mitochondrial dysfunction apparent at birth and has material basis in autosomal dominant inheritance of heterozygous mutation in the solute carrier family 25 member 4 gene on chromosome 4q35.

Identifier: DOID:0080130
Synonyms: autosomal dominant mitochondrial DNA depletion syndrome-12A; mitochondrial DNA depletion syndrome 12 (cardiomyopathic type); mitochondrial DNA depletion syndrome 12A (cardiomyopathic type) AD; mitochondrial DNA depletion syndrome 12A (cardiomyopathic type), autosomal dominant; MTDPS12A
Parent terms: is a cardiomyopathy; is a autosomal dominant disease; is a mitochondrial DNA depletion syndrome; is a mitochondrial myopathy
Evidence codes: IEA electronic annotation

Associated genes (2):
- Ant2 (Adenine nucleotide translocase 2): implicated via orthology, IEA based on SLC25A4 (Hsa)
- sesB (stress-sensitive B): implicated via orthology, IEA based on SLC25A4 (Hsa)
